# lower respiratory tract disease

Organism: Homo sapiens
Source: Harmonizome dataset DISEASES Curated Gene-Disease Association Evidence Scores
Set type: disease
Association: gene-disease associations by integrating evidence from manual literature curation
Measurement: association by literature curation

A respiratory system disease which involves the lower respiratory tract. (Human Disease Ontology, DOID_0050161)

Genes (19):
- ADAM33 (ADAM metallopeptidase domain 33)
- CHI3L1 (chitinase 3 like 1)
- DPP10 (dipeptidyl peptidase like 10)
- ELMOD2 (ELMO domain containing 2)
- FLCN (folliculin)
- IRAK3 (interleukin 1 receptor associated kinase 3)
- MICA (MHC class I polypeptide-related sequence A)
- MUC7 (mucin 7, secreted)
- NPSR1 (neuropeptide S receptor 1)
- ORMDL3 (ORMDL sphingolipid biosynthesis regulator 3)
- PLA2G7 (phospholipase A2 group VII)
- PTGDR (prostaglandin D2 receptor)
- SFTPA1 (surfactant protein A1)
- SFTPA2 (surfactant protein A2)
- SFTPC (surfactant protein C)
- TBX21 (T-box transcription factor 21)
- TERT (telomerase reverse transcriptase)
- TSC1 (TSC complex subunit 1)
- TSC2 (TSC complex subunit 2)
